Pathway: BIOCARTA_PCAF_PATHWAY
Species: Rattus norvegicus
Database: MSigDB C2, Enrichment Map gene sets
Note: members projected from human orthologs

Genes (11):
- Irf4 (interferon regulatory factor 4)
- Irf3 (interferon regulatory factor 3)
- Nfkb1 (nuclear factor kappa B subunit 1)
- Irf2 (interferon regulatory factor 2)
- Crebbp (CREB binding lysine acetyltransferase)
- Rela (RELA proto-oncogene, NF-kB subunit)
- Irf5 (interferon regulatory factor 5)
- Irf7 (interferon regulatory factor 7)
- Jun (Jun proto-oncogene, AP-1 transcription factor subunit)
- Atf2 (activating transcription factor 2)
- Irf1 (interferon regulatory factor 1)
